# serine C-palmitoyltransferase activity

Organism: Drosophila melanogaster
Source: Gene Ontology annotations
Aspect: molecular function
Evidence codes: IBA biological aspect of ancestor; IDA direct assay; IEA electronic annotation; ISS sequence or structural similarity

Catalysis of the reaction: L-serine + H+ + palmitoyl-CoA = 3-dehydrosphinganine + CO2 + CoA.

Genes annotated directly (2):
- lace (lace): enables, IDA PMID:10490662; IEA; IBA
- Spt-I (Serine palmitoyltransferase subunit I): enables, IEA; ISS; IBA

Identifier: GO:0004758
Parent terms: is a C-palmitoyltransferase activity
